Organism: Mus musculus
Source: Alliance of Genome Resources curated wild-type expression
Aspect: anatomical structure

Genes expressed here (67):
- Mmp17 (matrix metallopeptidase 17): (TS13, knock-in reporter) PMID:28926609
- Bmp6 (bone morphogenetic protein 6): (TS15, immunohistochemistry) PMID:8421061
- Ret (ret proto-oncogene): (TS14, RNA in situ) PMID:12399307
- Crabp1 (cellular retinoic acid binding protein I): (TS12, RNA in situ) PMID:8075432; (TS14, immunohistochemistry) PMID:1966832; 3 more
- Sox9 (SRY (sex determining region Y)-box 9): (TS13, RNA in situ) PMID:9119111
- Erbb3 (erb-b2 receptor tyrosine kinase 3): (TS14, RNA in situ) PMID:9000438
- Hgf (hepatocyte growth factor): (TS15, RNA in situ) PMID:8631159
- Sox4 (SRY (sex determining region Y)-box 4): (TS15, RNA in situ) PMID:20596238
- Met (met proto-oncogene, receptor tyrosine kinase): (TS15, RNA in situ) PMID:8631159
- Shh (sonic hedgehog signaling molecule): (TS15, RNA in situ) PMID:35950911; (TS12, RT-PCR) PMID:23872235
- Prdm10 (PR domain containing 10): (TS13, immunohistochemistry) PMID:20132732
- Gli2 (GLI-Kruppel family member GLI2): (TS11, RNA in situ) PMID:41459809; (TS13, RNA in situ) PMID:41459809; 1 more
- Gabpb1 (GA repeat binding protein, beta 1): (TS12, RNA in situ) PMID:15656975
- St8sia4 (ST8 alpha-N-acetyl-neuraminide alpha-2,8-sialyltransferase 4): (TS12, RNA in situ) PMID:9499389
- Hoxb1 (homeobox B1): (TS13, RNA in situ) PMID:1356009; (TS13, RNA in situ) PMID:1983472
- Enah (ENAH actin regulator): (TS13, RNA in situ) PMID:10069337
- Fn1 (fibronectin 1): (TS15, RNA in situ) PMID:20807571
- Nr5a2 (nuclear receptor subfamily 5, group A, member 2): (TS12, RNA in situ) PMID:10559496
- Gabpa (GA repeat binding protein, alpha): (TS12, RNA in situ) PMID:15656975
- Chd7 (chromodomain helicase DNA binding protein 7): (TS16, immunohistochemistry) PMID:23319608
- Dact1 (dishevelled-binding antagonist of beta-catenin 1): (TS15, RNA in situ) PMID:16278878
- Cdh19 (cadherin 19, type 2): (TS15, RNA in situ) PMID:34425092
- Sp5 (trans-acting transcription factor 5): (TS12, RNA in situ) PMID:38873887
- Ofcc1 (orofacial cleft 1 candidate 1): (TS15, RNA in situ) PMID:19766735
- Prdm12 (PR domain containing 12): (TS14, RNA in situ) PMID:26005867
- Mir3065 (microRNA 3065): (TS15, RNA in situ) PMID:31281513
- Gtf2ird1 (general transcription factor II I repeat domain-containing 1): (TS13, immunohistochemistry) PMID:12971990; (TS11, immunohistochemistry) PMID:12971990
- Ror2 (receptor tyrosine kinase-like orphan receptor 2): (TS13, RNA in situ) PMID:11429290
- Snai1 (snail family zinc finger 1): (TS11, RNA in situ) PMID:8901056; (TS15, RNA in situ) PMID:9671584; 6 more
- Cyp17a1 (cytochrome P450, family 17, subfamily a, polypeptide 1): (TS16, immunohistochemistry) PMID:7588260
- Nes (nestin): (TS12, immunohistochemistry) PMID:8088440
- Snai2 (snail family zinc finger 2): (TS15, RNA in situ) PMID:9671584; (TS13, RNA in situ) PMID:9671584
- Twist1 (twist basic helix-loop-helix transcription factor 1): (TS11, RNA in situ) PMID:8901056; (TS13, RNA in situ) PMID:8901056
- Casp3 (caspase 3): (TS13, immunohistochemistry) PMID:20807571; (TS16, immunohistochemistry) PMID:23319608
- Bmp4 (bone morphogenetic protein 4): (TS15, RNA in situ) PMID:9056639
- Sox12 (SRY (sex determining region Y)-box 12): (TS15, RNA in situ) PMID:20596238
- Arhgap35 (Rho GTPase activating protein 35): (TS13, RNA in situ) PMID:11044403
- Hes1 (hes family bHLH transcription factor 1): (TS16, RNA in situ) PMID:18308300
- Ets1 (Ets proto-oncogene 1, transcription factor): (TS15, RNA in situ) PMID:19942620
- Hoxb5 (homeobox B5): (TS15, immunohistochemistry) PMID:1292750; (TS16, immunohistochemistry) PMID:1292750
- Spry1 (sprouty RTK signaling antagonist 1): (TS12, knock-in reporter) PMID:20459789
- Wfdc1 (WAP four-disulfide core domain 1): (TS15, RNA in situ) PMID:39947419
- Zeb2 (zinc finger E-box binding homeobox 2): (TS13, RNA in situ) PMID:12522767
- Pax3 (paired box 3): (TS15, immunohistochemistry) PMID:11684651
- St8sia2 (ST8 alpha-N-acetyl-neuraminide alpha-2,8-sialyltransferase 2): (TS12, RNA in situ) PMID:9499389
- Tfap2c (transcription factor AP-2, gamma): (TS12, RNA in situ) PMID:8808408; (TS13, RNA in situ) PMID:8808408
- Sox10 (SRY (sex determining region Y)-box 10): (TS15, RNA in situ) PMID:17669393; (TS15, RNA in situ) PMID:15652707; 7 more
- Ctf1 (cardiotrophin 1): (TS13, immunohistochemistry) PMID:8625793
- Msx1 (msh homeobox 1): (TS15, RNA in situ) PMID:2565810; (TS15, RNA in situ) PMID:11823447; 4 more
- Smarca4 (SWI/SNF related, matrix associated, actin dependent regulator of chromatin, subfamily a, member 4): (TS16, immunohistochemistry) PMID:23319608
- Arid1b (AT-rich interaction domain 1B): (TS13, RNA in situ) PMID:21647563
- Mir338 (microRNA 338): (TS15, RNA in situ) PMID:31281513
- Gli3 (GLI-Kruppel family member GLI3): (TS15, western) PMID:23872235; (TS12, RNA in situ) PMID:41459809; 2 more
- Ran (RAN, member RAS oncogene family): (TS13, RNA in situ) PMID:11900983
- Foxd3 (forkhead box D3): (TS16, immunohistochemistry) PMID:11684651; (TS16, RNA in situ) PMID:11684651; 1 more
- Pax7 (paired box 7): (TS13, RNA in situ) PMID:41459809; (TS15, RNA in situ) PMID:35950911
- Sox11 (SRY (sex determining region Y)-box 11): (TS15, RNA in situ) PMID:20596238
- Wnt1 (WNT family member 1): (TS12, RNA in situ) PMID:38873887
- Mitf (melanogenesis associated transcription factor): (TS16, RNA in situ) PMID:9510032
- Tfap2a (transcription factor AP-2, alpha): (TS14, RNA in situ) PMID:14651926; (TS13, immunohistochemistry) PMID:16894609; 9 more
- Dlc1 (deleted in liver cancer 1): (TS12, RNA in situ) PMID:38873887
- Septin9 (septin 9): (TS15, RNA in situ) PMID:12039034
- Neurog2 (neurogenin 2): (TS16, RNA in situ) PMID:18308300; (TS14, RNA in situ) PMID:9000438
- Ntrk3 (neurotrophic tyrosine kinase, receptor, type 3): (TS15, RNA in situ) PMID:8223273
- Mafb (MAF bZIP transcription factor B): (TS14, RNA in situ) PMID:9144291
- Mef2c (myocyte enhancer factor 2C): (TS13, RNA in situ) PMID:8026334
- Pak3 (p21 (RAC1) activated kinase 3): (TS12, RNA in situ) PMID:38873887

Further genes annotated to more specific terms (150):
- Adh7 (alcohol dehydrogenase 7 (class IV), mu or sigma polypeptide)
- Ahnak (AHNAK nucleoprotein)
- Alx4 (aristaless-like homeobox 4)
- Arid5b (AT-rich interaction domain 5B)
- Arl13b (ADP-ribosylation factor-like 13B)
- Ascl1 (achaete-scute family bHLH transcription factor 1)
- Atf4 (activating transcription factor 4)
- Axin2 (axin 2)
- B3gat1 (beta-1,3-glucuronyltransferase 1)
- Bmper (BMP-binding endothelial regulator)
- Cd44 (CD44 antigen)
- Cdc42 (cell division cycle 42)
- Cdh6 (cadherin 6)
- Cdon (cell adhesion associated, oncogene regulated)
- Cdx1 (caudal type homeobox 1)
- Chmp1a (charged multivesicular body protein 1A)
- Chmp2b (charged multivesicular body protein 2B)
- Chmp4b (charged multivesicular body protein 4B)
- Chmp6 (charged multivesicular body protein 6)
- Chmp7 (charged multivesicular body protein 7)
- Chrdl1 (chordin-like 1)
- Crabp2 (cellular retinoic acid binding protein II)
- Ctnnb1 (catenin beta 1)
- Cxcl12 (C-X-C motif chemokine ligand 12)
- Cxcr4 (C-X-C motif chemokine receptor 4)
- Cyp11a1 (cytochrome P450, family 11, subfamily a, polypeptide 1)
- Cyp26a1 (cytochrome P450, family 26, subfamily a, polypeptide 1)
- Dach1 (dachshund family transcription factor 1)
- Dct (dopachrome tautomerase)
- Dlx1 (distal-less homeobox 1)
- Dlx2 (distal-less homeobox 2)
- Dnmt3b (DNA methyltransferase 3B)
- Dscam (DS cell adhesion molecule)
- Dtna (dystrobrevin alpha)
- Dusp6 (dual specificity phosphatase 6)
- Ednra (endothelin receptor type A)
- Ednrb (endothelin receptor type B)
- Egr2 (early growth response 2)
- Eif3e (eukaryotic translation initiation factor 3, subunit E)
- En1 (engrailed 1)
- En2 (engrailed 2)
- Epha2 (Eph receptor A2)
- Epha4 (Eph receptor A4)
- Ephb2 (Eph receptor B2)
- Erbb2 (erb-b2 receptor tyrosine kinase 2)
- Erg (ETS transcription factor)
- Fbln5 (fibulin 5)
- Flrt2 (fibronectin leucine rich transmembrane protein 2)
- Flrt3 (fibronectin leucine rich transmembrane protein 3)
- Foxf2 (forkhead box F2)
- Foxj3 (forkhead box J3)
- Gap43 (growth associated protein 43)
- Gask1b (golgi associated kinase 1B)
- Gbx1 (gastrulation brain homeobox 1)
- Gja1 (gap junction protein, alpha 1)
- Gjb3 (gap junction protein, beta 3)
- Gpc4 (glypican 4)
- Grk2 (G protein-coupled receptor kinase 2)
- H1f10 (H1.10 linker histone)
- Hand1
- Hexim1 (hexamethylene bis-acetamide inducible 1)
- Hgs (HGF-regulated tyrosine kinase substrate)
- Hoxa1 (homeobox A1)
- Hoxa2 (homeobox A2)
- Hoxb2 (homeobox B2)
- Hoxb3os (homeobox B3 and homeobox B2, opposite strand)
- Hoxc8 (homeobox C8)
- Hsp90aa1 (heat shock protein 90, alpha (cytosolic), class A member 1)
- Ift88 (intraflagellar transport 88)
- Igfbp5 (insulin-like growth factor binding protein 5)
- Inka1 (inka box actin regulator 1)
- Inka2 (inka box actin regulator 2)
- Irf6 (interferon regulatory factor 6)
- Ist1 (IST1 factor associated with ESCRT-III)
- Itga4 (integrin alpha 4)
- Kcne5 (potassium voltage-gated channel subfamily E regulatory subunit 5)
- Kit (Kit proto-oncogene receptor tyrosine kinase)
- Lbx1 (ladybird homeobox 1)
- Lef1 (lymphoid enhancer binding factor 1)
- Lgi4 (leucine-rich repeat LGI family, member 4)
- Lmo4 (LIM domain only 4)
- Lpar1 (lysophosphatidic acid receptor 1)
- Ltbp1 (latent transforming growth factor beta binding protein 1)
- Mapk1 (mitogen-activated protein kinase 1)
- Mapk3 (mitogen-activated protein kinase 3)
- Mdm2 (MDM2 proto-oncogene)
- Mef2a (myocyte enhancer factor 2A)
- Metrn (meteorin, glial cell differentiation regulator)
- Mki67 (antigen identified by monoclonal antibody Ki 67)
- Msx2 (msh homeobox 2)
- Myc (Myc proto-oncogene, bHLH transcription factor)
- Mycn (Mycn proto-oncogene, bHLH transcription factor)
- Myh10 (myosin, heavy polypeptide 10, non-muscle)
- Myh9 (myosin, heavy polypeptide 9, non-muscle)
- Nab2 (Ngfi-A binding protein 2)
- Nedd9
- Nefl (neurofilament, light polypeptide)
- Neurod1 (neurogenic differentiation 1)
- Neurod4 (neurogenic differentiation 4)
- Neurog1 (neurogenin 1)
- Ngfr (nerve growth factor receptor (TNFR superfamily, member 16))
- Nhlh1 (nescient helix loop helix 1)
- Nog (noggin)
- Notch1 (notch 1)
- Nrg1 (neuregulin 1)
- Nrp1 (neuropilin 1)
- Nrp2 (neuropilin 2)
- Ntf3 (neurotrophin 3)
- Ntrk2 (neurotrophic tyrosine kinase, receptor, type 2)
- Olfm1 (olfactomedin 1)
- Pappa (pregnancy-associated plasma protein A)
- Parm1 (prostate androgen-regulated mucin-like protein 1)
- Pbx1 (pre B cell leukemia homeobox 1)
- Pdcd6ip (programmed cell death 6 interacting protein)
- Pdgfra (platelet derived growth factor receptor, alpha polypeptide)
- Pkd1 (polycystin 1, transient receptor potential channel interacting)
- Plpp3 (phospholipid phosphatase 3)
- Plxna2 (plexin A2)
- Ranbp1 (RAN binding protein 1)
- Rara (retinoic acid receptor, alpha)
- Rdh1 (retinol dehydrogenase 1 (all trans))
- Ror1 (receptor tyrosine kinase-like orphan receptor 1)
- Rpsa (ribosomal protein SA)
- Rspo3 (R-spondin 3)
- Shc3 (src homology 2 domain-containing transforming protein C3)
- Shroom3 (shroom family member 3)
- Skil (SKI-like proto-oncogene)
- Sox8 (SRY (sex determining region Y)-box 8)
- Sp4 (trans-acting transcription factor 4)
- Tbx1 (T-box 1)
- Tbx2 (T-box 2)
- Tes (testin LIM domain protein)
- Tgfb2 (transforming growth factor, beta 2)
- Tgfbr2 (transforming growth factor, beta receptor II)
- Th (tyrosine hydroxylase)
- Tmsb4x (thymosin, beta 4, X chromosome)
- Trio (triple functional domain (PTPRF interacting))
- Tubb3 (tubulin, beta 3 class III)
- Tubg1 (tubulin, gamma 1)
- Tubg2 (tubulin, gamma 2)
- Tyr (tyrosinase)
- Tyrp1 (tyrosinase-related protein 1)
- Vps25 (vacuolar protein sorting 25)
- Vps36 (vacuolar protein sorting 36)
- Vps37a (vacuolar protein sorting 37A)
- Vps4a (vacuolar protein sorting 4A)
- Vps4b (vacuolar protein sorting 4B)
- Yaf2 (YY1 associated factor 2)
- Zic1 (zinc finger protein of the cerebellum 1)
- Zic2 (zinc finger protein of the cerebellum 2)

Structure: neural crest
Identifier: EMAPA:32737
Parent terms: part of nervous system; part of neural fold
Child terms with annotated genes: future brain neural crest (34); future spinal cord neural crest (10); tail neural crest (1); migrating neural crest (155); cardiac neural crest (12)
